Organism: Homo sapiens
Source: Harmonizome dataset GeneRIF Biological Term Annotations
Set type: biological term
Association: gene-biological term associations from literature-supported statements describing functions of genes
Measurement: association by literature curation

Genes (39):
CACNB2, CHEK1, CLN3, CRYGD, EPHA6, GLRA1, HCN4, KCNE1, KCNE2, KCNQ1, LMAN2L, MAPT, MYC, PABPN1, PFN1, PI3, PTHLH, PTK2, RGS4, SCN10A, SCN5A, SELP, SLC17A5, SPPL2B, STAT3,
SULF1, SULF2, SYT1, SYT7, TBPL1, TLX1, TNFAIP3, TSPYL2, UBQLN1, UBXN4, VCP, XPO1, YY1, ZBTB16

Set: slowed
